# autoimmune gastritis

Organism: Xenopus laevis
Source: Alliance of Genome Resources disease annotations
Evidence codes: IEA electronic annotation

An autoimmune disease of gastrointestinal tract that is located in the stomach.

Associated genes (2):
- atp4b.L (ATPase H+/K+ transporting subunit beta L homeolog): implicated via orthology, IEA based on ATP4B (Hsa)
- atp4b.S (ATPase H+/K+ transporting subunit beta S homeolog): implicated via orthology, IEA based on ATP4B (Hsa)

Identifier: DOID:0040090
Parent terms: is a autoimmune disease of gastrointestinal tract; is a stomach disease
